Organism: Homo sapiens
Source: Orphanet rare diseases and associated genes

Associated genes (1):
- FGFR3 (fibroblast growth factor receptor 3): disease-causing germline mutation(s) (loss of function), PMID:17033969 PMID:24864036

Disease: Camptodactyly-tall stature-scoliosis-hearing loss syndrome
Camptodactyly-tall stature-scoliosis-hearing loss syndrome is characterised by camptodactyly, tall stature, scoliosis, and hearing loss (CATSHL). It has been described in around 30 individuals from seven generations of the same family. The syndrome is caused by a missense mutation in the FGFR3 gene, leading to a partial loss of function of the encoded protein, which is a negative regulator of bone growth.
Identifier: ORPHA:85164
Parent terms: is a Dysostosis with predominant vertebral and costal involvement; is a FGFR3-related chondrodysplasia
